# GOBP_DRINKING_BEHAVIOR

Organism: Homo sapiens
Source: MSigDB 2026.2.Hs, GO biological process

drinking behavior

Members (16):
NPY, ACE2, CARTPT, TMEM63B, TACR3, DRD2, SLC24A4, UCN, PNOC, TACR1, EN1, PENK, APLN, GAL, HCRT, OXT

Exact source: GO:0042756
